Organism: Homo sapiens
Source: miEAA, GO Annotations indirect mature

microRNAs (199):
hsa-miR-1-3p hsa-miR-103a-3p hsa-miR-106b-5p hsa-miR-107 hsa-miR-1184 hsa-miR-1200 hsa-miR-1207-5p hsa-miR-1226-3p hsa-miR-1229-3p hsa-miR-1233-5p hsa-miR-124-3p hsa-miR-1249-5p hsa-miR-1252-5p hsa-miR-1273h-5p hsa-miR-1285-3p hsa-miR-1307-3p hsa-miR-1324 hsa-miR-1343-5p hsa-miR-140-3p hsa-miR-148a-3p hsa-miR-148b-3p hsa-miR-149-3p hsa-miR-152-3p hsa-miR-15a-5p hsa-miR-15b-5p
hsa-miR-16-5p hsa-miR-17-3p hsa-miR-17-5p hsa-miR-185-3p hsa-miR-186-3p hsa-miR-18a-3p hsa-miR-18a-5p hsa-miR-1914-3p hsa-miR-195-5p hsa-miR-197-3p hsa-miR-1976 hsa-miR-218-5p hsa-miR-24-3p hsa-miR-26a-5p hsa-miR-302c-3p hsa-miR-30b-3p hsa-miR-30c-1-3p hsa-miR-31-3p hsa-miR-3126-5p hsa-miR-3148 hsa-miR-3150a-3p hsa-miR-3151-5p hsa-miR-3153 hsa-miR-3166 hsa-miR-3175
hsa-miR-3187-5p hsa-miR-3200-3p hsa-miR-320a-3p hsa-miR-320b hsa-miR-320c hsa-miR-320d hsa-miR-323a-5p hsa-miR-324-5p hsa-miR-328-5p hsa-miR-331-3p hsa-miR-342-5p hsa-miR-363-5p hsa-miR-3689a-3p hsa-miR-3689b-3p hsa-miR-3689c hsa-miR-3714 hsa-miR-3907 hsa-miR-423-5p hsa-miR-424-5p hsa-miR-4253 hsa-miR-4278 hsa-miR-4283 hsa-miR-4286 hsa-miR-4292 hsa-miR-4299
hsa-miR-4324 hsa-miR-4418 hsa-miR-4429 hsa-miR-4456 hsa-miR-4468 hsa-miR-4471 hsa-miR-4489 hsa-miR-4492 hsa-miR-4498 hsa-miR-4505 hsa-miR-455-3p hsa-miR-4640-5p hsa-miR-4651 hsa-miR-4662a-3p hsa-miR-4664-5p hsa-miR-4667-5p hsa-miR-4668-5p hsa-miR-4697-3p hsa-miR-4700-5p hsa-miR-4726-5p hsa-miR-4728-5p hsa-miR-4731-5p hsa-miR-4738-5p hsa-miR-4761-3p hsa-miR-4763-3p
hsa-miR-4779 hsa-miR-4802-3p hsa-miR-484 hsa-miR-497-5p hsa-miR-5001-5p hsa-miR-509-3-5p hsa-miR-509-5p hsa-miR-5189-5p hsa-miR-5194 hsa-miR-520f-3p hsa-miR-541-3p hsa-miR-544b hsa-miR-548ac hsa-miR-548at-3p hsa-miR-548ay-3p hsa-miR-548bb-3p hsa-miR-548d-3p hsa-miR-548h-3p hsa-miR-548q hsa-miR-548v hsa-miR-548z hsa-miR-570-3p hsa-miR-5787 hsa-miR-605-3p hsa-miR-6068
hsa-miR-6076 hsa-miR-608 hsa-miR-6089 hsa-miR-610 hsa-miR-612 hsa-miR-6132 hsa-miR-615-3p hsa-miR-6508-3p hsa-miR-651-3p hsa-miR-6515-5p hsa-miR-654-5p hsa-miR-6721-5p hsa-miR-6731-5p hsa-miR-6733-5p hsa-miR-6737-5p hsa-miR-6738-5p hsa-miR-6739-5p hsa-miR-6745 hsa-miR-6747-5p hsa-miR-6750-5p hsa-miR-6756-5p hsa-miR-6758-5p hsa-miR-6763-5p hsa-miR-6766-5p hsa-miR-6769a-5p
hsa-miR-6769b-5p hsa-miR-6778-5p hsa-miR-6779-5p hsa-miR-6780a-5p hsa-miR-6782-5p hsa-miR-6783-5p hsa-miR-6785-5p hsa-miR-6789-5p hsa-miR-6791-5p hsa-miR-6797-3p hsa-miR-6797-5p hsa-miR-6799-5p hsa-miR-6805-5p hsa-miR-6808-5p hsa-miR-6812-5p hsa-miR-6819-5p hsa-miR-6822-5p hsa-miR-6824-5p hsa-miR-6825-5p hsa-miR-6830-5p hsa-miR-6836-5p hsa-miR-6838-5p hsa-miR-6845-3p hsa-miR-6856-5p hsa-miR-6860
hsa-miR-6862-5p hsa-miR-6873-5p hsa-miR-6875-5p hsa-miR-6880-5p hsa-miR-6883-5p hsa-miR-6885-5p hsa-miR-6890-5p hsa-miR-6893-5p hsa-miR-7106-5p hsa-miR-760 hsa-miR-762 hsa-miR-7845-5p hsa-miR-7847-3p hsa-miR-7978 hsa-miR-8059 hsa-miR-8085 hsa-miR-8089 hsa-miR-876-3p hsa-miR-9-3p hsa-miR-92a-2-5p hsa-miR-92b-3p hsa-miR-939-3p hsa-miR-939-5p hsa-miR-940

microRNA set: heparan sulfate binding (GO:1904399)
